microRNA: cfa-miR-8840
Species: Canis lupus familiaris
Database: miRDB v6.0
Method: targets predicted by MirTarget, scored from 50 to 100; a score above 80 is most likely real

Predicted targets, score 80 to 90 (35):
CLNK, ADGRL2, PPIP5K1, FKBP10, MCU, MSN, SLC35F5, SAR1A, SH3D19, UPB1, NFE2L2, RPP38, RIDA, MAGT1, DNAJC27, SEPTIN6, WSB1, GPBP1, ZNF367, ANKHD1, GMCL1, COL11A2, ANP32E, COIL, PIGX,
OPA1, ARFGEF2, CLINT1, RAB3GAP2, ANKMY2, ACBD6, URI1, PALD1, ABCA8, CHAC2

Predicted targets, score 90 to 100 (12):
- CCNA2 (cyclin A2)
- IRX3 (iroquois homeobox 3)
- LOC100856533 (alcohol dehydrogenase E chain)
- LOC478702 (tubulin beta-2B chain)
- MIER3 (MIER family member 3)
- PURG (purine rich element binding protein G)
- RAPGEF4 (Rap guanine nucleotide exchange factor 4)
- RHOT1 (ras homolog family member T1)
- SLC27A6 (solute carrier family 27 member 6)
- TCTN3 (tectonic family member 3)
- TIPRL (TOR signaling pathway regulator)
- TMEM81 (transmembrane protein 81)

Transcript models since retired from RefSeq, score 80 or more (119):
- XM_845041
- XM_014113677
- XM_014114117
- XM_014114403
- XM_014120868
- XM_014116128
- XM_844951
- XM_014118361
- XM_005634656
- XM_005638341
- XM_014120867
- XM_014110122
- XM_548020
- XM_005628322
- XM_014121557
- XM_014114400
- XM_014115882
- XM_005638349
- XM_014109403
- XM_014114398
- XM_005635610
- XM_014114402
- XM_014113670
- XM_014114862
- XM_005623742
- XM_014110686
- XM_014107456
- XM_014116759
- XM_014108542
- XM_014119552
- XM_014113682
- XM_014114415
- XM_014116127
- XM_014114399
- XM_014116018
- XM_014117881
- XM_538557
- XM_014120925
- XM_005638346
- XM_005629197
- XM_005618393
- XM_014122200
- XM_014114401
- XM_005638345
- XM_005617105
- XM_005627974
- XM_014121558
- XM_014110688
- XM_014110123
- XM_014114393
- XM_005635608
- XM_014108543
- XM_014107540
- XM_014107539
- XM_014108544
- XM_014114396
- XM_005629372
- XM_014110120
- XM_005635607
- XM_014121560
- XM_014114394
- XM_014108453
- XM_014113668
- XM_014120869
- XM_014121460
- XM_014110689
- XM_005629199
- XM_014114859
- XM_014114860
- XM_546652
- XM_014114416
- XM_014114395
- XM_014114397
- XM_014116019
- XM_005638344
- XM_005638342
- XM_014108545
- XM_005629198
- XM_537432
- XM_005640317
- XM_014119551
- XM_014119761
- XM_014108546
- XM_005638347
- XM_005635609
- XM_014110121
- XM_005617404
- XM_005617247
- XM_005635783
- XM_537589
- XM_014112872
- XM_014116436
- XM_859032
- XM_014107538
- XM_005636806
- XM_535450
- XM_014107537
- XM_014114406
- XM_005631053
- XM_005621978
- XM_014121561
- XM_014106750
- XM_014113673
- XM_014114407
- XM_014106579
- XM_005635784
- XM_014119546
- XM_014113675
- XM_014121562
- XM_014121559
- XM_014110798
- XM_014114405
- XM_005638350
- XM_014113656
- XM_005638348
- XM_014118357
- XM_005619004
- XM_534592
- XM_014116129
